C3HC4-type RING finger domain binding
Canis lupus familiaris, Gene Ontology annotations

Binding to a C3HC4-type zinc finger domain of a protein. The C3HC4-type zinc finger is a variant of RING finger, is a cysteine-rich domain of 40 to 60 residues that coordinates two zinc ions, and has the consensus sequence: C-X2-C-X(9-39)-C-X(1-3)-H-X(2-3)-C-X2-C-X(4-48)-C-X2-C, where X is any amino acid. Many proteins containing a C3HC4-type RING finger play a key role in the ubiquitination pathway.

Identifier: GO:0055131
Parent terms: is a protein domain specific binding
Aspect: molecular function
Evidence codes: IEA electronic annotation

Genes annotated directly (2):
- DNAJA1 (DnaJ heat shock protein family (Hsp40) member A1): enables, IEA
- PINK1 (PTEN induced kinase 1): enables, IEA
